positive regulation of synaptic transmission, cholinergic
Caenorhabditis elegans, Gene Ontology annotations

Any process that activates, maintains or increases the frequency, rate or extent of cholinergic synaptic transmission, the process of communication from a neuron to another neuron across a synapse using the neurotransmitter acetylcholine.

Identifier: GO:0032224
Synonyms: up regulation of synaptic transmission, cholinergic; up-regulation of synaptic transmission, cholinergic; upregulation of synaptic transmission, cholinergic
Parent terms: is a regulation of synaptic transmission, cholinergic; is a positive regulation of synaptic transmission
Regulates: positively regulates synaptic transmission, cholinergic
Child terms with annotated genes: positive regulation of acetylcholine secretion, neurotransmission (9)
Aspect: biological process
Evidence codes: IBA biological aspect of ancestor; IDA direct assay; IGI genetic interaction; IMP mutant phenotype

Genes annotated directly (8):
- unc-75 (RRM domain-containing protein): involved in, IMP PMID:12906792
- nca-2 (Ion transport domain-containing protein): involved in, IGI with unc-77 PMID:18336069; IBA
- dyb-1 (Dystrobrevin-1): involved in, IMP PMID:11243807
- molo-1 (MOLO1 domain-containing protein): involved in, IDA PMID:22922783
- ric-3 (Resistance to inhibitors of cholinesterase protein 3): involved in, IDA PMID:11867529; IGI with deg-3 PMID:11867529; IMP PMID:11867529
- unc-10 (Rab-3-interacting molecule unc-10): involved in, IMP PMID:15976086
- dys-1 (Dystrophin;Dystrophin-1): involved in, IMP PMID:9933302
- unc-77 (Sodium leak channel NALCN): involved in, IBA

Further genes annotated to more specific terms (9):
egl-8, gar-3, aex-3, unc-29, aex-1, sphk-1, egl-21, rho-1, egl-3
